Organism: Caenorhabditis elegans
Source: WormEnrichr library Coexpression Predicted GO Molecular Function 2018
Set type: genes predicted for the term from their co-expression with genes already linked to it

Genes (107):
Y49F6B.9, tdp-1, cwc-15, ddx-35, bub-3, rpb-7, C47G2.3, lsm-7, mdt-20, R02D3.8, cyn-10, rps-29, cec-4, rpb-5, F10E9.4, taf-6.1, C01G10.7, rnp-3, tin-10, baf-1, nxt-1, ubc-12, B0336.13, ccdc-55, rpb-3,
ubc-14, dxbp-1, lsm-1, gut-2, arx-5, pmlr-1, snrp-3, apc-11, sucl-2, lsm-4, cyn-13, taf-13, sut-6, mai-2, rpa-2, frg-1, ife-1, hpo-18, pbs-1, cpf-2, emg-1, mtq-2, mog-2, csn-5, dpy-30,
rnp-7, rpb-11, C49H3.3, arx-7, C08B6.8, Y48A6B.3, rpb-4, M02B7.2, lsm-5, rpc-11, rnp-2, tipn-1, snr-5, cyn-11, djr-1.1, rpb-9, F37F2.2, gtf-2H4, snu-13, rpb-6, elof-1, tsen-2, F56C11.3, pus-1, popl-4,
ife-2, rnf-113, agt-1, psf-2, rfc-2, rnp-4, H35B03.2, cfim-1, psf-1, F35H10.5, ska-1, htz-1, pot-1, spt-4, R12E2.13, crn-1, rsp-6, rpb-10, rsp-1, ssup-72, rpb-12, mcm-10, rsp-4, asg-1, rbx-1,
eme-1, rpb-8, rsp-5, set-29, ari-1.4, snr-3, tomm-20

Set: peptidyl-prolyl cis-trans isomerase activity (GO:0003755)
